Relations of Homo sapiens ITGB2 in curated interaction databases, through Pathway Commons

ITGB2 interacts with ABL1 (IntAct) [PMID 19234221]; ADAMTSL4 (IntAct/BioGRID) [PMID 32296183]; AMPD3 (BioGRID) [PMID 33961781]; APOL2 (IntAct/BioGRID) [PMID 32296183]; C3 (BioGRID) [PMID 4062888]; CD14 (HPRD) [PMID 11745332]; CD151 (BioGRID) [PMID 33961781]; CD177 (IntAct) [PMID 21193407]; CD226 (BioGRID/HPRD) [PMID 10591186]; CD63 (HPRD) [PMID 8871662]; CD82 (HPRD) [PMID 10602019]; CGRRF1 (BioGRID) [PMID 33961781]; COPS3 (IntAct/HPRD) [PMID 10766246]; COPS5 (BioGRID) [PMID 10766246]; CX3CL1 (IntAct) [PMID 24789099]; CYSRT1 (IntAct/BioGRID) [PMID 32296183]; CYTH1 (BIND/IntAct/BioGRID/HPRD) [PMID 9765275, 10835351, 17321526]; CYTH2 (HPRD) [PMID 8706128]; DAB1 (HPRD) [PMID 12606711]; DOK1 (HPRD) [PMID 12606711]; EDEM2 (BioGRID) [PMID 33961781]; EGFR (IntAct/BioGRID) [PMID 24658140, 25402006, 31980649]; ESM1 (HPRD) [PMID 11544294]; FCER2 (HPRD) [PMID 7621072]; FHL2 (BioGRID/HPRD) [PMID 10906324].
ITGB2 interacts with FOXD4L6 (IntAct) [PMID 32814053]; FUT4 (HPRD) [PMID 3305706]; GNG8 (BioGRID) [PMID 33961781]; HP (HPRD) [PMID 11967116]; HPCAL1 (BioGRID) [PMID 11707406]; ICAM1 (BioGRID/HPRD) [PMID 7642561, 10352278, 11279101, 20187292]; ICAM2 (HPRD) [PMID 9786897]; ICAM3 (HPRD) [PMID 11353828]; ICAM4 (HPRD) [PMID 10846180]; ICAM5 (HPRD) [PMID 8995416]; ILK (HPRD) [PMID 9736715]; ITGAD (BioGRID/HPRD) [PMID 8777714]; ITGAL (BioGRID) [PMID 9442085]; ITGAM (IntAct/HPRD) [PMID 2454931, 8871662, 18083624]; ITGAX (IntAct/DIP/HPRD) [PMID 11937543, 20033057, 20679211]; KEAP1 (IntAct) [PMID 32814053]; KLK10 (BioGRID) [PMID 33961781]; KNG1 (BioGRID/HPRD) [PMID 10845911]; KRT31 (IntAct/BioGRID) [PMID 32296183]; KRTAP10-8 (IntAct/BioGRID) [PMID 32296183]; LCP1 (BioGRID) [PMID 30333137]; LHFPL5 (IntAct/BioGRID) [PMID 32296183]; LYN (IntAct) [PMID 14593208]; MS4A7 (IntAct/BioGRID) [PMID 32296183]; MTIF3 (IntAct/BioGRID) [PMID 32296183].
ITGB2 interacts with NBPF19 (BioGRID) [PMID 32296183]; NOTCH2NLA (IntAct/BioGRID) [PMID 25416956, 25910212, 31515488, 32296183]; NOTCH2NLC (IntAct) [PMID 32296183]; NUMB (HPRD) [PMID 12606711]; PLAUR (BioGRID) [PMID 10388537]; PRKCA (BioGRID/HPRD) [PMID 11700305]; PRKCB (BioGRID/HPRD) [PMID 11700305]; PRKCD (BioGRID/HPRD) [PMID 11700305]; PRKCE (BioGRID) [PMID 11700305]; PRKCG (BioGRID) [PMID 11700305]; PRKCH (HPRD) [PMID 11700305]; PRTN3 (HPRD) [PMID 12960243]; PSMD4 (BioGRID) [PMID 16762342]; PTK2 (HPRD) [PMID 8649427]; PTK2B (BioGRID/HPRD) [PMID 10961871]; RACK1 (BioGRID/HPRD) [PMID 9442085]; RANBP9 (BIND/IntAct/BioGRID/HPRD) [PMID 14722085]; RDX (IntAct/HPRD) [PMID 17321526]; RHBDD1 (BioGRID) [PMID 33961781]; RIGI (BioGRID) [PMID 32513696]; SCARF2 (BioGRID) [PMID 33961781]; SCML1 (IntAct/BioGRID) [PMID 32296183]; SHARPIN (BioGRID) [PMID 26600301]; SNAPIN (IntAct) [PMID 17702749]; SYK (IntAct/BioGRID/HPRD) [PMID 10961871, 12885943].
ITGB2 interacts with TEX101 (IntAct/BioGRID) [PMID 30097533]; TGFBI (IntAct) [PMID 18083624]; TLN1 (HPRD) [PMID 2150484]; TLN2 (IntAct) [PMID 19234221]; TM4SF18 (IntAct/BioGRID) [PMID 32296183]; UPK1B (IntAct/BioGRID) [PMID 32296183]; VAV1 (IntAct) [PMID 19234221]; VNN2 (BioGRID/HPRD) [PMID 12056825]; YWHAB (BioGRID) [PMID 11700305, 18239087]; YWHAZ (IntAct/BioGRID) [PMID 11700305, 18550856].
ITGB2 is in a complex with ACTB (CORUM) [PMID 11707406]; ACTN4 (CORUM) [PMID 11707406]; CD63 (CORUM) [PMID 8871662]; HSP90AB1 (CORUM) [PMID 11707406]; HSPA1A (CORUM) [PMID 11707406]; HSPA8 (CORUM) [PMID 11707406]; ITGAD (IntAct) [PMID 12297042, 14681455, 19693543]; ITGAL (IntAct) [PMID 12297042, 14681455, 19693543]; ITGAM (IntAct/CORUM) [PMID 8871662, 12297042, 14681455, 19693543]; ITGAX (IntAct) [PMID 12297042, 14681455, 19693543]; LAMA3 (CORUM) [PMID 11707406]; MPP3 (CORUM) [PMID 11707406]; P2RX7 (CORUM) [PMID 11707406]; PI4KA (CORUM) [PMID 11707406]; PTPRB (CORUM) [PMID 11707406]; RACK1 (CORUM) [PMID 9442085]; SVIL (CORUM) [PMID 11707406].